Organism: Homo sapiens
Source: CellMarker 2.0
Tissue: Ectoderm
Condition: normal

Marker genes (5):
- KRT19 (keratin 19): experiment (PMID 33485387)
- KRT18 (keratin 18): experiment (PMID 33485387)
- TP63 (tumor protein p63): experiment (PMID 33485387)
- ABCG2 (ATP binding cassette subfamily G member 2 (JR blood group)): experiment (PMID 33485387)
- CDH1 (cadherin 1): experiment (PMID 33485387)

Cell type: Epithelial progenitor cell, Ectoderm
Cell Ontology: CL:0000158
Papers: Time-course single-cell RNA sequencing reveals transcriptional dynamics and heterogeneity of limbal stem cells derived from human pluripotent stem cells. Cell & bioscience 2021 (PMID 33485387)
